Organism: Homo sapiens
Source: Alliance of Genome Resources disease annotations
Evidence codes: IAGP association of genotype and phenotype

Associated genes (1):
- MAGT1 (magnesium transporter 1): implicated, IAGP

Disease: congenital disorder of glycosylation Icc
A congenital disorder of glycosylation type I characterized by developmental delay, impaired intellectual development, and mild facial dysmorphism associated with abnormal serum transferrin isoelectic focusing consistent with a type 1 pattern that has material basis in hemizygous mutation in the MAGT1 gene on chromosome Xq21.1.
Identifier: DOID:0111839
Synonyms: CDG1CC; congenital disorder of glycosylation type 1cc; congenital disorder of glycosylation type Icc
Parent terms: is a congenital disorder of glycosylation type I; is a X-linked recessive disease
